asthma; candidiasis; high-altitude illness
Homo sapiens, Harmonizome dataset GAD Gene-Disease Associations

disease cluster belonging to disease group immune (Genetic Association Database)

Set type: disease
Association: gene-disease associations curated from genetic association studies
Measurement: genetic association by data aggregation from genome-wide association and other genetic association studies

Genes (8):
- HSPA1A (heat shock protein family A (Hsp70) member 1A)
- IL10 (interleukin 10)
- IL1B (interleukin 1 beta)
- IL1RN (interleukin 1 receptor antagonist)
- IL4 (interleukin 4)
- MBL2 (mannose binding lectin 2)
- TLR4 (toll like receptor 4)
- TNF (tumor necrosis factor)
